# ZNF8 (zinc finger protein 8)

Organism: Homo sapiens
Source: ChEA3, Enrichr query co-occurrence library
Content: the 300 genes that most often appear with the factor in gene lists submitted for enrichment analysis

Co-occurring genes (298):
NCOA3, PXDN, EGR1, LRIG1, PDPK1, AURKB, CHD6, HHAT, POLR1B, BHLHE40, CELSR1, FANCA, FEM1C, SRCAP, LCOR, DPYSL2, HOOK2, CTDSP2, SOX4, KDM5B, CDKN1A, MELTF, CREBBP, DDIT4, NFIX,
ARID1B, MRTFA, FZD9, SETBP1, ITM2C, SERPINB8, PIGU, PKN1, JUN, DDR2, GTF2I, VCAN, PLPPR3, EP300, FOSL2, POLR1G, KAT6B, JARID2, PRNP, MEX3A, HOOK1, GNPDA1, FADS1, DNMT3A, EFNA2,
HOOK3, ZNF462, PRKCSH, MYC, TNRC6B, RORA, CHEK2, TRIM28, BPTF, PGAP3, TINAGL1, TXNIP, FGFR1, ZFP36L1, THBS1, IGF1R, PIK3R1, ZEB1, DLEC1, ATF7IP, ADNP, TRAF3, KIF1B, PCDHB16, KLF12,
MAFB, POPDC1, JMJD1C, TET1, BCL7A, PFKFB3, ARID3A, KMT2A, NFIB, CCND1, CACNA1A, PLK1, TCF7L2, SORL1, ZBTB16, FOXO3, BTG2, ZEB2, DNPEP, ZFHX3, RBFOX2, SMAD2, CHD7, KMT2C, SATB1,
LPAR1, LDLR, ARID5B, BCL11B, MEF2C, RNF144A, BCL2, IRS1, FLNB, ABCA1, CCNG2, ZFP30, NFIC, CITED2, NCOR2, STAT1, TNS1, MDM4, SYNE1, PATZ1, FOS, POGZ, NAV2, CBX5, KLF10,
ZBTB20, KLHL24, EPHA4, ATF3, CISD2, CHD4, PGM2L1, E2F3, DDX17, LPP, ZNF292, MEIS1, SOAT2, DHX15, VSIG2, ZC4H2, HDAC2, SOX11, AGO2, METAP2, NAV1, MXD1, ETS1, ESR1, KLF6,
ZMIZ1, SALL2, ZKSCAN8, DAPK1, AGAP1, RNASE12, TUBB2A, VEGFA, PTP4A3, COLEC11, RERE, ZIK1, CELSR3, TNFAIP3, RREB1, NREP, FOXP1, OGT, SOX9, PRICKLE1, JUNB, AUTS2, IRS2, SF3B3, CADM1,
MDM2, ZKSCAN1, DST, PBX1, NBEA, ARID1A, DDOST, SLC7A5, SMAD3, MYB, GTPBP4, HDAC4, BCL2L11, ID1, DHX8, ZSCAN22, ANK1, EFNB2, MED12, PITRM1, ID2, LGALSL, ZMYND8, CDK6, FOXK1,
SESN3, RHOB, PGF, ATXN1, ARHGAP26, JUND, KDM6B, KLF7, BACH2, AHR, CEP97, PPARGC1B, NOTCH1, HIVEP3, GC, ZSCAN2, NUAK1, BCL11A, AFF4, NR1D2, DUSP12, GADD45B, POU2F1, ZCCHC2, SDK1,
MLXIP, CCND2, ADM, KLF2, IRF2BP2, NR1D1, TRIO, SYNGR1, RUNX1, CREB1, IGSF3, PIK3R3, ARNT2, ATRX, SLC6A8, ZNF587, PDP2, MAVS, NPPC, HECA, JAG1, KLF4, SLC1A5, CHD9, ZFP90,
TSC22D3, GDF15, PTPRS, PER2, MARCKSL1, ITPR1, PSD3, SGK1, MARCKS, DDIT3, NSD1, MAPK1, NEDD4L, KLF9, NR4A1, GLUL, KIF5C, SULF2, CPA4, EZH2, PHIP, SIK2, HMGA2, EGR2, FBXL20,
PLK2, ZFYVE26, CENPF, HIP1, ZNF467, PLXND1, MKI67, HUWE1, HIVEP2, SESN1, RNF138, NEURL1, PDCD4, NR3C1, CEBPB, ZBTB10, LRIG2, RUNX1T1, MED13L, KDM2B, AMOTL2, NF1, TRIB2
